Posterior parietal association areas, layer 6a
Mus musculus (genes given as human orthologs), Harmonizome dataset Allen Brain Atlas Adult Mouse Brain Tissue Gene Expression Profiles

Set type: tissue
Association: gene-tissue associations by differential expression of gene across tissues
Measurement: gene expression by in situ hybridization

High expression (305):
PFKP NRXN1 NEMP1 CAMK1G OR9Q1 SPAM1 CEND1 GPI C1R GNA12 WDR54 ADNP2 FGF6 CLRN1 IL17RA PCDHGB3 HMGCR CD34 KRT80 GNL1 ADAM15 GPR21 DENND5B LSM6 CREBBP
PIERCE1 LPCAT4 ATP1A1 CLK3 DKKL1 SPACA3 MMGT1 VTI1A SPAG6 DUSP3 CHMP7 OR14J1 PIP4K2A MYL4 RAP1GDS1 ATP2A2 PIGW SMYD5 SCN1B OXCT1 CDPF1 DCTN2 CD207 TAS2R13 HEATR3
GATD1 KIF2C PSD4 ARL16 IGFBP4 FAM76A SKA1 ACOT9 CYP2R1 PIN4 TAS2R31 PIM3 FCGBP VIPR1 ALDH3A2 DIRAS2 GPA33 PIP5K1C STEEP1 VPS13A FHIP1B CDIPT BPIFB3 SPRED2 RNASEK
DTX4 NDFIP2 BCL2L14 SATB2 PHF24 DCBLD2 TNPO2 LIN28A WDR5 SLC13A1 YIPF3 TERB1 IER5 SMTNL1 ATP2B2 CCAR2 GADD45B UNC50 TAS2R16 RIMBP2 LOC728637 EID2 SRARP RGR MTERF2
ASAP1 ATG13 DOC2A CCN1 KLF9 GGPS1 PGK2 H1-6 GFRA2 MRPL48 HKDC1 EPHB6 DHH NPNT PDLIM1 OR4N5 MAPK8 AP4S1 PPID ALDOA PPIF PRKD1 PLD1 SAP30BP NLN
TRIB1 PKM KBTBD4 HSD17B4 RELL1 OBP2B RETREG2 DHPS HDX GALNT9 RAI1 TIMMDC1 PTEN NT5C ZNF205 ORC1 TMEM132A INSM2 WARS2 CSPG5 ATP6V1D PDZD11 EEF1D CYFIP2 STAMBP
MED14 GLIS1 IGSF9B FAM20A DCAF12 CIT ETV5 ADAM18 OSBPL10 UQCC4 PHF21B GLT8D2 AMDHD1 ZNF436 JADE3 RNF24 SYP SLITRK1 RAB1A SDHC MEIOC DKK3 SLC27A5 DYNC2I1 QRFPR
LRATD2 PRAP1 ZNF281 RABL2A CLPTM1L DIAPH3 MIMS2 PTK2 SACK1F S1PR4 RAB6B SLC39A10 BCL7A ACRV1 CCDC166 OPN1SW MLF2 UNC13A RSF1 METTL21C FADD NR4A1 FLAD1 ARF1 NDEL1
GNL2 PGAM5 TANC2 KATNAL1 SPPL3 SNX15 GRAP ZMIZ2 ARNT2 PGM2L1 BORCS6 SMAP1 LAMC2 ZNF408 GIPC1 AQP2 ATG4C UCMA PTGES3L POLR2H EGR1 MARCHF6 RCN3 TBR1 ATP2B1
GZF1 DCAF5 GRM3 FPGT MAPK7 TNFAIP6 STX1B SDK2 HECW2 MTA1 CALHM2 CLSTN3 ERCC1 MMP17 GK YPEL3 FBRSL1 MPHOSPH6 CSE1L PLEKHA4 IL23A MSRB1 TBCCD1 DNAJC28 SCN2A
RNFT2 ENTREP2 SYT8 GIPC2 POP7 TMEM240 KLF10 MBOAT2 PDZRN3 LINGO1 NOTUM MAP3K5 ARC POMGNT1 FOXN4 ZNF239 BROX R3HDM2 CACNB4 TNNC1 ZBTB16 ABCB6 POLR2G QTMAN MMP27
MAPK10 SELENOK PRPF39 DPY30 HOXC12 HNRNPR GBP3 YEATS4 SUSD5 CDCA3 PEX2 GPATCH8 FBXW7 FGF9 TUSC2 AGXT CNIH4 DCTN6 TCAP CHN1 WDR45B SGTB PLCL2 DCLRE1A VOPP1
SLC60A1 CCDC28A LARP4B KCNMB4 CAP1

Low expression (406):
TMEM160, DIPK1C, SLC25A24, ANGPT1, MYLK, MAGT1, EBF3, EFEMP1, RPL12, STEAP1, TLR7, ABCG8, EDDM3B, IRF1, LGALS9B, EXO5, OR4C3, BTBD16, TGFBR2, ABCG2, PLA2G4A, MMP9, COLEC12, SLC6A12, MAOB,
CNPY1, LHFPL3, AMDHD2, POLD2, MBD5, C11orf97, SOX13, FCGRT, TNK1, DNAJC1, PTS, FBLIM1, ZNF598, ANXA2, ADAM28, NUBPL, DSP, DAPL1, CD48, CAV1, TYW5, SH2D1B, XKR8, PATZ1, IPO13,
TIGD4, SPAG1, PLEKHN1, MASP2, HCN3, COL11A1, TMUB1, EFCAB7, CD96, STAB1, ZSWIM2, MUSTN1, CAPN13, TEX12, UNC13D, FAM227B, MRPS28, ABRACL, DNASE2, ENTPD2, ZNF420, SERPINH1, CFD, EPX, EDEM1,
ATP2C2, ELMO1, AGMO, COL5A2, ADAMTS12, CUBN, CD5L, TFPI, ABCC6, PCSK6, TXNIP, PARD6G, PHACTR2, CFAP141, GJB5, ETAA1, ZNF580, CD69, DTNA, TIMP3, SNORC, AGPAT3, AQP4, DLK1, CRTAP,
KDF1, GLUD1, SECTM1, ZNF503, CHRM5, NALCN, AKR1D1, APOE, FGL1, CCRL2, PDGFRL, PDSS2, PEG10, MS4A3, RINL, MGME1, ITGB3BP, ATF3, SMOC1, CST3, PEBP4, PALB2, LGALS8, FOXA1, BICC1,
SNX22, ALS2, AMY2B, PRDM6, SERPINA9, SCPEP1, PRLHR, CXCL10, ABCA12, SKAP1, LGSN, CLVS2, MEP1B, RAB44, PAG1, TAP1, TRAF3IP2, PIGV, ABHD3, P2RY10, ENOX2, CLN3, IKZF1, SERPING1, SLFNL1,
ZNHIT6, ACTBL2, FIGN, KRT28, ELMO3, ANKRD65, GPR45, ZNF474, CDH23, ZNF780A, PRUNE2, SPARC, TOP3B, PPCS, PHOX2A, ADCY10, THAP2, APOOL, SREBF1, CCDC78, RGS1, PRMT6, ZC2HC1C, TBXAS1, TEK,
SCARB1, CCL19, CASKIN2, JMJD8, FAM217A, DNAJB13, SNX20, N4BP2, EN1, FLT1, REX1BD, SLC16A4, SEMA3D, COX18, TADA2A, SLC22A8, HOXD10, SARDH, SHC1, LRSAM1, TMLHE, HSD17B2, PARVA, TBC1D4, BEST2,
AMBN, CDHR1, OR52J3, KIAA0040, AIF1L, ARHGEF10, IFRD2, NUP37, CIMAP1C, ABHD5, CD74, LAMB2, SELENOP, DPP6, CLU, COL9A1, GJA1, PDE6D, QKI, CD79A, STYXL2, RAD9B, TSPEAR, RBIS, IMPG2,
SULT1C3, TPCN2, TWSG1, SPP1, GFAP, NAT1, ADGRF4, CD86, SELENOV, SDC4, UTP6, PIGF, SLC4A4, PLEKHG2, WEE2, LTBP1, CD200R1, PLEKHF2, CDH5, HIBCH, PDGFRB, CACNG5, APP, PPCDC, DBI,
NRP2, DYRK1A, REC8, GNGT1, APOBEC3B, OR11H6, GALNT1, SCUBE3, ZDHHC12, MMUT, CLDN22, HLA-DQA1, EMG1, GEMIN4, LRMDA, IQCB1, GORASP2, SERPIND1, PACRGL, RBP3, NELL1, APPL2, CHIA, GPR171, PLD2,
PAIP2, DCAF10, LYZ, NGDN, H1-8, PRKAG3, PLCB3, ELOF1, LIN9, PLSCR1, SERP1, OR1I1, CATSPERB, LDOC1, DND1, AMER1, DCK, CEP120, IGSF1, MS4A13, DOCK5, DCDC1, PELI2, CAPZA1, UAP1L1,
TMEM35A, ALDH9A1, BIRC5, B3GNT8, TAS1R3, ATP1A2, TRPM3, RIT2, MRPS5, FREM2, TMPRSS11A, KCNK13, FHL1, VIM, IDH1, NECAB2, GBE1, AXIN1, IQCK, MNMIP1, SHH, ACCS, UBL5, BPIFA1, GRXCR2,
CRABP1, CBLIF, BPIFA3, NFE2L2, TFCP2, HDAC2, DGKA, GFUS, SYT6, FOSL1, ZNF618, TMCO4, RCSD1, NOTCH3, TDRD1, TCN2, CFAP161, COL6A6, CHAD, PAQR6, HNRNPA2B1, ACE, LRPAP1, TOP1MT, LY6G6D,
PCGF1, KRT26, RASSF2, NAPRT, NIM1K, TSC22D1, DDX3X, TMEM120B, SAMHD1, DCBLD1, DIS3L, TRIM2, ADH1C, TMEM176A, MLC1, ITIH5, FASLG, OR1B1, CYP26A1, NACA, HOPX, CXCR4, NTS, TAS2R38, EXOSC2,
CGRRF1, EHD4, PLA1A, CCDC177, USP18, RPN2, GBP6, PATL1, NPR1, ZBTB7C, ORMDL3, MAPK3, MAB21L3, WFDC5, PRDX6, UNG, MRPS22, BRS3, SLC67A2, KARS1, MCOLN3, DMC1, RLIG1, TMEM171, INSL5,
NRG4, CALB2, ABCA9, OR4C45, VANGL2, DAAM2
